Organism: Homo sapiens
Source: Human Phenotype Ontology gene annotations

Genes with this phenotype in their diseases (3):
- SKI (SKI proto-oncogene): Shprintzen-Goldberg syndrome (OMIM:182212)
- FN1 (fibronectin 1): Spondylometaphyseal dysplasia, 'corner fracture' type (ORPHA:93315, very rare)
- COL2A1 (collagen type II alpha 1 chain): Spondylometaphyseal dysplasia, 'corner fracture' type (ORPHA:93315, very rare)

Further genes annotated to more specific terms (6):
- ARSL (arylsulfatase L)
- DDR2 (discoidin domain receptor tyrosine kinase 2)
- GNPTAB (N-acetylglucosamine-1-phosphate transferase subunits alpha and beta)
- IDUA (alpha-L-iduronidase)
- MADD (MAP kinase activating death domain)
- MMP2 (matrix metallopeptidase 2)

Phenotype: C1-C2 vertebral abnormality
Any abnormality of the atlas and the axis.
Identifier: HP:0008440
Parent terms: is a Abnormality of the cervical spine
Child terms with annotated genes: C1-C2 subluxation (7)
